large cell neuroendocrine carcinoma
Xenopus tropicalis, Alliance of Genome Resources disease annotations

A lung large cell carcinoma that derives from neuroendocrine cells.

Identifier: DOID:0050872
Parent terms: is a large cell carcinoma; is a lung large cell carcinoma
Evidence codes: IEA electronic annotation

Associated genes (1):
- slc7a5 (solute carrier family 7 member 5): marker via orthology, IEA based on SLC7A5 (Hsa)
